hypoparathyroidism-deafness-renal disease syndrome
Mus musculus, Alliance of Genome Resources disease annotations

A chromosomal deletion syndrome that is characterized by autosomal dominant inheritance of hypoparathyroidism, sensorineural deafness and progressive renal failure and that has material basis in chromosome deletion that results in haploinsufficiency of the GATA3 gene on chromosome 10p14.

Identifier: DOID:0060878
Synonyms: Barakat syndrome; GATA3-RELATED CONDITION; HDR; HDRS; HDR syndrome; hypoparathyroidism, sensorineural deafness, and renal disease
Parent terms: is a chromosomal deletion syndrome; is a sensorineural hearing loss; is a hypoparathyroidism; is a nephrosis
Evidence codes: IEA electronic annotation; TAS traceable author statement

Associated genes (1):
- Gata3 (GATA binding protein 3): implicated, TAS (Gata3<tm1Gsv>) PMID:15994092; TAS (Gata3<tm1Gsv>) PMID:15207274 | implicated via orthology, IEA based on GATA3 (Hsa)
